# epithelial to mesenchymal transition involved in cardiac fibroblast development

Organism: Homo sapiens
Source: Gene Ontology annotations
Aspect: biological process
Evidence codes: IDA direct assay; IEA electronic annotation; ISS sequence or structural similarity

A transition where an epicardial cell loses apical/basolateral polarity, severs intercellular adhesive junctions, degrades basement membrane components and becomes a migratory mesenchymal cell that will mature into a cardiac fibroblast.

Genes annotated directly (3):
- PDCD4 (programmed cell death 4): involved in, ISS (occurs in epicardium of ventricle)
- SPRY1 (sprouty RTK signaling antagonist 1): involved in, ISS (occurs in epicardium of ventricle); IEA
- MIR21 (microRNA 21): involved in, IDA (occurs in epicardium of ventricle) PMID:23441172

Identifier: GO:0060940
Parent terms: is a cardiac epithelial to mesenchymal transition; part of epicardium-derived cardiac fibroblast cell development
